AZD7762
Homo sapiens, DSigDB

Evidence: PubChem bioassay activity

Targets (1):
- YES1 (YES proto-oncogene 1, Src family tyrosine kinase): Potency 0.0019 uM
